Set: cerebral cortex
Species: Homo sapiens
Database: Harmonizome dataset TISSUES Curated Tissue Protein Expression Evidence Scores
Description: The surface layer of gray matter of the cerebrum that functions chiefly in coordination of sensory and motor information. (BRENDA Tissue and Enzyme Source Ontology, BTO_0000233)
Set type: tissue
Association: protein-tissue associations by integrating evidence from manual literature curation
Measurement: association by literature curation

Genes (1484):
PRPF40B, KCNJ6, TP53BP2, TENM2, MKKS, CRHR1, SLC25A12, PORCN, ADORA2A, ABLIM2, PIAS1, NT5DC1, SLC60A1, CAPN5, ENTREP3, ENTPD5, CYB5D2, KCNAB2, ATRNL1, FRAS1, TNS3, RBM25, CDH1, SLC26A4, PARS2,
SYT16, ZNF23, PPP3CA, RASGRP1, NISCH, CHRFAM7A, LOXL1, FARSB, TOR1A, NFKB1, NLK, PABPC5, ADM, CORO2B, ZNF322, USP39, CTNNB1, KCNIP4, TTYH2, SETDB2, SEL1L3, ZNF329, SGIP1, RRN3, PAFAH1B1,
CUL9, S1PR1, BTN3A1, CBR1, QTRT1, AGPAT5, NUP93, NOS3, NEMP1, ARHGAP33, EXD2, C2CD5, ENC1, SLC6A8, MAP7, MSL3, MIR3187, SLC16A12, PCNP, PDE2A, CFAP52, PRKCB, CDH12, PKIB, NPY2R,
ACP1, HACE1, PHYHD1, TMX1, YWHAZ, SYT1, GLTP, ACLY, N4BP3, MEIS3, ADD1, SMIM8, RTP5, EHD3, ZNF324B, MAT2B, GRM2, SRSF2, VWC2L, PRCC, AIF1L, SLITRK1, IMPA1, NKX6-2, ZNF839,
DDB1, IDH3A, RAB4A, PHC3, SCP2, CD99L2, DPYSL5, ZFP90, RALYL, ELAC2, B3GALT2, EFS, RXFP1, COX7A2, MLANA, ZNF346, LYPD1, PDYN, RBM24, NCEH1, GEN1, SLC22A1, CYCS, BLTP2, ARG2,
GNG3, FAM107B, SLC13A3, MRFAP1, CLIC6, DDX17, ELP1, CNIH4, MIB1, NAPB, RPS6KC1, PREX1, ELK1, ZNF658, C1QTNF5, GCOM1, FARS2, TBC1D1, KCNQ2, LZTS2, ATOH8, P2RY13, RPF1, NDRG4, THEMIS,
STUM, CFC1, GSS, JAZF1, NDUFS1, SOD2, SLC17A7, IFI16, EGLN1, ARB2A, WNT4, OMA1, DRC1, SLC1A2, NELL2, ADORA1, PRKCD, BTBD7, HAAO, INTS3, USP12, SYP, TMEM132C, CLSTN1, CPT1C,
KCNN1, TSPAN7, NARS1, SLCO4A1, SLC2A3, HOXD1, PNPLA8, MAD1L1, DDOST, PCCB, LMCD1, CYP26B1, GTF3C3, HTR4, FBXW11, ASTE1, OR2S2, P4HTM, EIF3F, LPAR6, LRRC7, CLCN6, ACOT7, CAMKK1, MFAP3L,
SGK1, ARHGAP36, HS3ST5, PACS2, CAMTA2, AHCYL2, ANGPT2, KIF21A, ZNF133, YWHAE, GRIA1, PIGH, RNF111, CACNG4, SIRPB1, CDH4, ZNF649, C14orf132, GTPBP10, STX1A, EPB41L1, KALRN, RHOT1, BCL7A, HAP1,
GABRG1, SUMO3, PRMT6, R3HDM1, FLYWCH1, NPY5R, DRD2, SPOCK1, KCNJ13, CA10, REM1, TMEM255A, IFNGR1, ZNF180, ARPP19, CCDC3, ZFP62, PSMD10, CCDC88A, RAB14, ZDHHC9, MCAT, CD55, ELP3, CYB561,
SLC6A12, TNK2, ETNPPL, PLEKHH1, SNN, GARS1, PLXNB3, TOB1, COQ6, RANBP2, RGS3, TPGS2, CYFIP2, PITPNM3, TPP1, UBE2G1, TMEM214, LSR, KLHL2, D2HGDH, RFC5, HEBP1, UBE2F, RCVRN, DGCR6L,
APBB1, DPP6, SLC25A23, CCN3, ASPHD2, NT5C2, HMGN3, HSDL2, FRMPD2, CCSER2, RXRA, ERMP1, NRG1, CLNS1A, ETV4, ZNF195, ZNF664, CALB1, PDHB, TPM1, RSL1D1, KLF3, ZNF354B, KCNC2, FRS2,
ZNF708, DAPK1, PRND, PPIA, EMC7, SHOC2, KIF6, BLTP1, ACHE, RSKR, ING2, MRPL10, SIAE, GALR2, PEX10, ECPAS, ELAVL3, GK5, SLC16A14, LDLR, UBE2J2, VEZT, LSM1, RPL28, PLAAT3,
VPS8, PDE8B, HBS1L, SRPRA, HTR6, TESPA1, SIAH3, KLF10, GOLT1B, METTL18, DDX41, KCNIP3, TMEM165, MRTFB, RUNDC3A, ANO3, SH3D19, PRPF40A, LAT2, THRA, NFIB, AMZ2, RBM4B, ATP2B3, AP3B2,
SCN3B, ITM2C, DDI2, EPOR, MRO, PHF24, ZNF710, STOML1, SIRT5, SCRN1, TSPAN14, GABRG2, SYBU, PYCR3, EHHADH, LANCL3, KCNA1, SMC6, PNPLA5, LPAR1, SHISA5, SEPTIN2, PSD4, GMFB, MTCH2,
ATP8A2, NRCAM, ATAD3C, RAD52, BCAS1, RAP1B, ADGRA2, CACNA1E, PLEKHM3, CCNL2, ELOA, CSAD, DNAAF4, WNT10B, PIGT, RNASEK, LRRC49, NELL1, CTNNA2, PARP9, ARHGEF33, USP16, LDLRAD2, NYAP1, SUSD1,
GLRB, SLF1, ATG2A, CKMT1A, LGI3, VPS45, FAM234A, TSNAX, SRP9, SVOP, TPD52, ATP2B1, SEC23A, ABCA11P, RALB, DST, MITD1, NFASC, PCNX4, SETX, TLK1, ACVR2A, KLK7, TACO1, KCNJ4,
MON2, KLHDC1, GNA14, SATB1, MDH1, PPIH, ADIPOR2, GAP43, NSD2, SULT1A1, PTPRR, SLC7A8, MAMLD1, NT5M, KIF1C, ZNF2, DEAF1, STT3A, LMBR1, ARHGDIA, SEMA4F, EML2, PCDH9, LRGUK, SLC37A3,
SLC6A17, RXFP3, RGPD8, CX3CR1, SUMO1, KCNMA1, NPTX1, UBE4B, PLXDC1, F8, EIF5A, ABR, GCA, RASGRP2, SMN1, PLD6, LRRC4B, ZNF384, AP3S2, ZNF540, COMMD1, SRD5A1, TOR1B, NUP153, RERG,
JMJD1C, SULT4A1, SERPINE2, SESN2, RASGEF1A, RBM26, RHOB, SLC1A3, FOXP2, CHD6, LPIN1, CDIP1, ZC3H6, UFL1, H3C3, CPE, GPT2, CNOT12, H2BC18, CHN1, MMGT1, MB21D2, HAUS8, DCLK2, ASB8,
MTHFR, USP54, H3C6, CAMKK2, GOT2, KL, TGFB1I1, GRIK5, PRAG1, DHRS11, TMEM132D, TMED10, DPF1, HYDIN, MTMR7, ARAP3, XPO1, RPH3A, KLK11, ECEL1, RAB2A, HECTD2, IL13RA1, PCMT1, CCKBR,
KIF16B, FLRT1, DNAJA1, GABARAP, PLS3, BTN2A2, MBD6, SYNPR, ABCG2, MYBBP1A, CAPN15, CNN3, LARP6, CMKLR2, CGN, BTD, ABHD5, EPS8L2, CDKL2, CES5A, RMDN3, ALPL, ATXN10, TMEM223, AFDN,
LRRN3, NCOR2, H3C10, SYT3, SYVN1, KRABD1, SLC18A2, PRKCG, NME9, ZMYND8, CACNA1C, PDE4B, CHMP3, KIF13B, ELMOD1, MICALL2, TPK1, RNF13, RUFY2, H3C8, CRELD1, TRPM3, NECAB2, HM13, CACNG3,
PTPN5, NGLY1, PDIA6, SLITRK3, IMP4, KIF22, ABHD13, CRHR2, ATP10B, ZNF138, MRPS25, TSSK1B, PPFIA2, MYBPC1, FRA10AC1, PPP4R3B, BRF1, CYP2G1P, CHIC1, LHFPL5, HDAC10, PHACTR3, MAPRE2, CACNB4, EXOG,
TAFA1, ANKRD34A, EFNB3, RAN, ALDH4A1, ZNG1B, PHIP, EIF2AK1, NQO1, CPED1, RGS18, ITIH5, DAOA, NTM, ALDH7A1, UQCRC1, ARMC6, HOMER2, GABRA2, KCNH6, SMN2, ELP5, PLXNA4, MOSPD2, CHRNB3,
CALD1, FGF12, LRRC70, PLEKHB1, PCDH17, CKMT1B, OR7A5, RICTOR, CES4A, COX10, COPZ1, HS6ST1, UBA6, COQ10B, ADCYAP1R1, MEF2A, ACSF2, SERTAD2, RAB18, PLCD3, ZBTB18, NOVA1, GPR155, ZFP82, DNALI1,
FN1, HSPA13, TAF13, SPHKAP, CINP, TMEFF1, ARL13B, CFAP91, SLC39A14, CLTA, BCKDHB, NPNT, INTU, NIPA1, INPPL1, GBGT1, FAM169A, RGS4, MPP2, AIFM3, BMPER, RNF121, PIP4K2A, RAB5A, ARFGAP2,
CWF19L1, HSPBP1, CBFA2T2, FIP1L1, TVP23A, OSBPL8, RPE65, EOGT, RRAGA, PPP2R5D, HAX1, STRIP1, CELF6, CASQ2, CHRNA7, SYN1, HTT, TCAIM, UTP11, STMN4, CHP2, PGPEP1, RRAS2, ANKRD42, ZCCHC4,
SMOX, ZNF618, PAK6, C1QTNF9, KLF4, HLF, PPM1K, RRM2B, PPME1, SLC3A1, TMED4, HTR3A, CACNG5, CHCHD7, NUAK1, HADHA, GON4L, CAP2, FAM234B, DNAJC24, GNAQ, RGL2, ATP6V0A1, ANO10, MTNR1A,
ID3, PRKAR1B, CTNNA1, THY1, NUDT12, KCNH2, KCNE4, NAP1L6P, CFC1B, ENTREP2, EYA3, FDFT1, CLEC18A, ARHGEF3, EPHA4, PHACTR1, OPN4, THAP10, CRTC1, TMEM128, MRAS, ANKRD28, ZNF34, PPP1R18, HLA-B,
VPS37C, ENY2, RYR2, ACTR8, ME3, LHX2, ASPH, TAFA2, CNTN1, RNF170, RAP2A, RPN1, DNER, FAM3A, KIF1A, MYLK, PTK2B, CTXN2, GFRA1, SPRY2, ATIC, FXYD6, ZNF211, COPB1, EXT2,
UCK1, FOXJ3, USP45, PEG3, ATP5MC3, UST, LRRC4C, H3C11, RHOBTB3, SLC22A15, NRGN, ARPP21, AKAP8L, PPM1F, ADAR, GSTK1, SLC4A2, FAM20B, SF1, GAL3ST4, KCTD13, S100A1, IL34, ZNF48, NSUN5P2,
MLC1, ICE1, CMSS1, KCNB1, NEGR1, VWA8, CCDC167, SLC35F3, GALNT11, MOGS, KLHL21, EPHX1, RANBP10, MAP3K5, SERPINA3, KCNAB1, LIMK1, VASP, CNR1, H3C4, RAB27B, MBP, PTGES3, RBP7, ERCC6L2,
DNAAF1, SNTG1, RGS19, ZNF41, RASSF8, NPAT, LHFPL6, METTL24, PKP4, NODAL, H3C12, FLII, FRMD4A, NEK6, FBXL4, CNNM1, RAB24, AFTPH, GIN1, GFRA3, STXBP1, GEM, ACAP3, LHFPL1, CREBZF,
ZDHHC8, BCOR, HPCA, ELN, PXDC1, ZNF826P, SLCO1C1, OAT, RSPO3, ZNF506, TBC1D2, ANKRD19P, CNPY3, CHRNB2, PTPN7, RPRD1B, COX4I1, ATOSB, SPOCK3, LEF1, KCNN2, DENND5A, PKN1, BRSK2, TAFA5,
FAIM2, BRINP3, C1QTNF3, CLDND1, ASIC2, ATP6V1A, ENO2, BASP1, CDK5R2, PHF6, CAPZA2, CHRNA6, AKAP13, GDPD2, TAF11, MAPK9, NDEL1, MTHFD1, MRPL11, NDRG2, ATXN7L3, ADRA1A, PDE6B, SNRPF, PDE4DIP,
OLIG2, ARNT2, UBE2E1, RAB26, ZNF611, RLBP1, SH3TC2, HHAT, FAXDC2, PMS2, KCNT1, HOGA1, MLH1, PLPPR4, CEP44, ALDH18A1, TRAF5, TMEM144, MAP1LC3A, C1QTNF8, TARDBP, MYO18A, DPP10, PI4K2A, CHMP5,
AP1S1, MSTO1, TMEM47, SLC6A7, DBNDD1, KCNJ1, ADGRV1, ZNF569, CMTM8, PDE8A, ZNF620, NT5C3A, SORD, SPIDR, GLUD1, USP43, EXTL2, CD47, AMIGO1, TLE5, XPC, MC4R, DRD5, MCF2L, HPGDS,
IWS1, FYRD1, KNDC1, HOMER1, EMX2, PPP1R9B, ZCCHC9, PDPR, SEC22C, CARNS1, SEC22B, BEST1, DCTN6, JADE1, ZNF25, NCOA7, TBCEL, BRIX1, L3MBTL2, SYNDIG1, CHML, PRDM10, GALNT17, SYT11, RIPOR1,
PHYHIPL, LRPPRC, KCTD18, RNF207, SEPTIN3, SERINC1, GPR85, NXPE3, PSMC6, OR2H2, NMRK1, NOL9, ANAPC4, WTAP, TAF6, PON2, SKIDA1, NEK4, CACNA1A, ZNF439, SLC16A3, CADM2, SYNGAP1, SNRPG, GCLC,
EVA1C, ZMYND11, ATG13, PIP4P1, CADM4, PDP1, ACTR3B, IFT22, TUSC2, RAB2B, TSC22D1, DDX3X, KCTD1, CYP46A1, PSD2, IFIT5, C1QTNF9B, ELOVL7, UPK3B, NEUROD6, ARL8B, SUCLG2, SLC4A10, KDSR, VAMP7,
FAM171B, PTGR1, GNA12, ATXN2L, ASMT, TRAFD1, MED15, MAPK10, ARHGAP21, BRF2, ATP2B2, CACNB1, OLFM3, PIRT, SCNN1D, GJB6, NPEPL1, CNNM3, NSG2, PKD1L2, TAS2R1, ARHGEF7, SOX14, NKPD1, SLC4A8,
CKB, SNAP25, TMEM130, ANKS1B, DRC8, JMY, AKR1B1, ID2, TUBA8, USP4, PACSIN1, H2BC11, LMBRD1, SLC9D1, HSP90AB1, PIP5K1A, DNAAF5, PLCD1, NR2E1, SPP1, TMTC3, KIAA0319L, DMTN, DNAJA2, GNE,
PCDH20, PRUNE1, ABCB8, CHID1, SERPINI1, DENND1A, MTHFS, UBE2W, DGKH, SASS6, WEE1, MAML2, SLC25A48, PCYT1B, CADPS, MPDZ, OPCML, BCORL1, PARP3, WFS1, TLR4, FUT8, FBXL5, SAMD9L, CCAR2,
OTUD6B, FRMPD4, NMNAT3, FOXRED1, HDX, MPP7, FOLH1, RASD1, APP, AIFM2, RAB40B, OPRD1, SLC43A2, DYNLT3, SDHC, CDC50A, ZNF662, BCL7B, VMA22, GSTM5, DEPDC4, NME7, SLC30A8, GSKIP, TMEM41B,
SNX32, AGBL4, ATP13A2, CRHBP, TRH, PAQR6, ING5, CANT1, ADRA1D, WWC3, GPR12, HERC3, RASGRF2, BTBD10, BBS10, DOP1A, TSC2, GM2A, ENTPD6, PELI3, FMNL2, HPCAL4, MPP1, C1orf35, AIDA,
PRMT9, EXD1, EEF1E1, LINGO1, KCND3, MYH11, SCAMP5, GSDME, MYCT1, ARHGEF28, ORC4, BACC1, JAKMIP1, WDR36, SETD2, SEMA5B, SAP18, TSPYL2, STIM2, MXI1, PEX5L, OLA1, ACAT2, PRICKLE4, RRAGD,
PCP4, SLC1A1, DNM1L, SUN1, CARM1, ADH4, GABBR2, CENPN, H3C1, UBP1, LHX6, ERBB3, BMP8B, HOXA10, DMAC2L, PUM1, LMO3, NFIC, KLC4, DTNA, DNAH7, SETD3, GNPDA2, PHF14, SEPTIN4,
GPR61, DHX29, KIF5A, RNF20, ADCY3, HARS1, MAP7D1, ATP6V1B2, ZMIZ2, KCNK4, TEPSIN, TIMM44, MOG, MTMR9, SPIN3, BAIAP3, HMBOX1, PCSK2, TPRG1L, GAPT, GPBP1, MFSD8, SEC31A, RAPGEF4, NRIP2,
DLD, MAPKAP1, PRKCZ, NIM1K, ZFTRAF1, LGALS8, FGD6, ARHGEF9, PWWP3B, LCP1, IFRD1, USP34, MAP9, OPALIN, NOL3, GPI, SLC1A4, GRIA3, CDK5RAP2, CCNO, SGCE, PAPLN, ZBTB42, STKLD1, GSN,
ITGA6, NUDT3, MECR, ZSCAN18, RNF208, RHPN2, CYP7B1, CCDC77, LONRF2, SARAF, PPP2R5C, PSMD9, PALM2AKAP2, CDC42, ADCY2, HCFC2, PNMA5, TMEM220, UBQLN2, PPIL4, TFE3, SLC14A1, ZC3H12B, LPCAT1, CDK18,
MRPL50, TAMM41, GARNL3, NDNF, TYW1B, RAP2C, SLC35E3, GTF2H1, DCLK1, PTER, CHRNA4, PPP2R5A, H3C7, SMOC1, DNAJC5, PPIL2, PCDH19, ROM1, AGTPBP1, FAAP20, DNAH6, MAP1S, GRAMD2A, UBAP1, TDRD5,
MFRP, MYRIP, UPRT, BCLAF3, SQSTM1, PRRG1, TMEM108, MRAP2, LAMP5, PTPDC1, ITGA3, IPO9, HS6ST2, TDRD7, EEF1A2, SLC4A3, NR1D2, PHLPP2, TTC8, UGT2A1, BLMH, CPEB4, ARL8A, GPR142, ZBTB33,
KIF1B, FICD, GNG7, AKAP7, CHN2, CLK1, LYPD6, BUD13, WSB2, RDX, CISD3, C9orf72, PARG, GRID1, KCND2, ERMARD, NDUFS3, SMARCE1, NWD1, PRAF2, LRTM2, OTUD5, HERC6, SLC44A2, MYO16,
KDM2B, SCG2, EVI2A, ABTB3, SBDS, FDXR, KLK8, RBBP6, UBE2A, ZSCAN1, COPS3, RAB6B, GABRA4, TAX1BP1, TMTC1, KLHL9, ENKUR, H3C2, CD164, ATP13A4, STXBP6, ARID4B, SLCO2B1, BEGAIN, RIC3,
FYTTD1, CFLAR, RNPS1, SKAP2, OR13A1, AKAP6, TRMT10B, PDE4C, NTRK2, SYNGR3, CPNE8, MED21, SPAG16, SPIN1, ATP6AP2, ZDBF2, TRAF1, NCKIPSD, NDUFAF4, IDH2, YIPF1, MTRF1, SLC25A34, SDHA, EML4,
S1PR3, TYW1, WWTR1, PHF2, ANK3, TNRC6B, TCF4, ITPKB, GPR17, EZH1, PRTFDC1, SLC16A4, HTR2C, GALNT2, HMGN4, PCDH10, NEIL2, CREG2, ZNF442, SPOCK2, PNKD, KITLG, SHANK1, TMEM273, PLEKHA5,
BMPR2, CSTPP1, GPR183, UNC5B, SHISA6, ABCF3, SEMA7A, TMIE, ZNF212, BCAN, SGSM3, GABARAPL2, EMC1, HIPK2, YAF2, PI4KAP2, STK25, SLC7A10, CCT2, PHKA2, NOG, HEATR5B, MTREX, STOX1, GJB1,
DRC11, AAGAB, MTURN, ALDH6A1, FLI1, SLC25A29, LRP2BP, PTGS1, CIART, TIGD6, GNA13, ABCG4, TIMM9, SDCCAG8, PLLP, ATG14, NOTO, GRIK4, DDX23, RGS14, KIZ, SRP9P1, FABP3, STYK1, NDOR1,
TNFAIP1, ALDH1L1, ZNF600, SLC30A3, AARSD1, GRIN1, ANXA6, HS6ST3, GTPBP8
